# extracellular transport

Organism: Canis lupus familiaris
Source: Gene Ontology annotations
Aspect: biological process
Evidence codes: IEA electronic annotation

The transport of substances that occurs outside cells.

Genes annotated directly (2):
- ARRDC1 (arrestin domain containing 1): involved in, IEA
- TSG101 (tumor susceptibility 101): involved in, IEA

Further genes annotated to more specific terms (12):
DNAAF19, CCDC39, ADCY10, LOC119868745, ODAD4, SPAG6, CCDC40, DNAAF2, DNAAF11, SPAG17, OFD1, DNAAF4

Identifier: GO:0006858
Parent terms: is a transport
Child terms with annotated genes: epithelial cilium movement involved in extracellular fluid movement (12)
